Organism: Xenopus tropicalis
Source: Alliance of Genome Resources disease annotations
Evidence codes: IEA electronic annotation

Associated genes (3):
- xdh (xanthine dehydrogenase): implicated via orthology, IEA based on XDH (Hsa)
- hprt1 (hypoxanthine phosphoribosyltransferase 1): implicated via orthology, IEA based on HPRT1 (Hsa), Hprt1 (Mmu)
- aprt (adenine phosphoribosyltransferase): implicated via orthology, IEA based on Aprt (Dme)

Disease: Lesch-Nyhan syndrome
A purine-pyrimidine metabolic disorder characterized by mental retardation, spastic cerebral palsy, choreoathetosis, uric acid urinary stones, and self-destructive biting of fingers and lips that has material basis in mutation in the HPRT1 gene on chromosome Xq26.
Identifier: DOID:1919
Synonyms: choreoathetosis self mutilation hyperuricemia syndrome; choreoathetosis self mutilation syndrome; choreoathetosis self-mutilation syndromes; complete HGPRT deficiency disease; complete HPRT deficiencies; complete HPRT deficiency
Parent terms: is a X-linked recessive disease; is a syndrome; is a purine-pyrimidine metabolic disorder; is a Metabolic Brain Diseases, Inborn; is a X-Linked Intellectual Developmental Disorders
